Set: MP_REDUCED_CEREBELLAR_FOLIATION
Species: Mus musculus
Database: MSigDB 2026.2.Mm, Mammalian Phenotype Ontology
Description: the cerebellar lobules are reduced in size or number
Exact source: MP:0009719

Members (20):
Ahi1, Cep290, Cers1, Chmp1a, Ctnna2, Foxp2, Gli2, Gli3, Grid2, Khdrbs1, Lmx1a, Lrp8, Met, Pole4, Rora, Skor2, Unc5c, Vldlr, Zfp423, Zic1
